Organism: Schizosaccharomyces pombe
Source: Gene Ontology annotations
Aspect: cellular component
Evidence codes: EXP inferred from experiment; IBA biological aspect of ancestor; IDA direct assay; IEA electronic annotation; ISO sequence orthology; NAS non-traceable author statement

Genes annotated directly (5):
- hif2: part of, IDA PMID:19040720; EXP PMID:22347452; NAS PMID:22559741; IBA; 1 more
- hos2 (class 1 histone deacetylase Hos2): part of, IDA PMID:19040720; IEA
- set3: part of, IDA PMID:19040720; EXP PMID:22347452; NAS PMID:22559741; IBA
- sir2 (histone deacetylase, Sirtuin family, NAD-dependent Sir2): part of, NAS PMID:22559741; ISO
- snt1: part of, IDA PMID:19040720; EXP PMID:22347452; NAS PMID:22559741

GO term: Set3 complex
A histone deacetylase complex that is involved in transcriptional regulation. In S. cerevisiae, this complex consists of Set3p, Snt1p, Hos4p, Sif2p, Cpr1p, Hos2p, and Hst1p.
Identifier: GO:0034967
Synonyms: HDAC3 complex; SET3C
Parent terms: is a histone deacetylase complex; part of nuclear chromosome; part of chromatin
